Structure: adult olfactory receptor neuron Ir31a
Species: Drosophila melanogaster
Database: Alliance of Genome Resources curated wild-type expression
Description: Adult olfactory receptor neuron that expresses the Ionotropic receptor (Ir) 31a (FBgn0051718) and the co-receptor Ir8a (Benton et al., 2025). It sends output to the antennal lobe glomerulus VL2 posterior compartment in both hemispheres, fasciculating with the antennal commissure (Silbering et al., 2011; Benton et al., 2025). Its dendrite transduces signals from the antennal coeloconic sensillum ac1 (Benton et al., 2009). There are approximately 10-15 of these per antenna (Benton et al., 2025).
Identifier: FBbt:00110010
Synonyms: ionotropic receptor neuron Ir31a; Ir31a ac1; ORN (VL2p); ORN ac1Y; ORN Ir31a; ORN_VL2p
Parent terms: is a antennal olfactory receptor neuron of coeloconic sensillum; is a bilateral antennal lobe receptor neuron

Genes expressed here (3):
- Ir31a (Ionotropic receptor 31a): (adult stage, in situ reporter) PMID:21940430
- Ir8a (Ionotropic receptor 8a): (adult stage, in situ reporter) PMID:25412082
- rn (rotund): (adult stage, in situ reporter) PMID:24268416
